secretion by cell
Xenopus tropicalis, Gene Ontology annotations

The controlled release of a substance by a cell.

Identifier: GO:0032940
Synonyms: cellular secretion
Parent terms: is a secretion; is a export from cell
Child terms with annotated genes: exocytosis (108); protein secretion (22); signal release (59); catecholamine secretion (1)
Aspect: biological process
Evidence codes: IEA electronic annotation

Genes annotated directly (3):
- stxbp2 (syntaxin binding protein 2): acts upstream of or within, IEA
- stxbp1 (syntaxin binding protein 1): acts upstream of or within, IEA
- stxbp3 (syntaxin binding protein 3): acts upstream of or within, IEA

Further genes annotated to more specific terms (132):
rab25, scamp5.2, stxbp5, snapin, wls, rab3c, vamp7, slc30a8, unc13c, herpud2, exoc3l2, rab3d, washc1, rasef, cplx2, exoc6b, ptprn, doc2b, prrt2, syn2, snap25, rab40c, rab11fip1, rab13, rab11fip5,
scamp3, washc3, rab10l, porcn, copg2, cdk16, syn3, nagpa, pdzd11, cplx4, lman1l, exoc2, rph3al, tmem79, erp29, stx2, exoc6, tango6, scamp5, rab40b, lin7a, exoc3, ptprn2, stxbp5l, LOC100497338,
sdf4, rab15, rab8a, sytl2, scamp1, exoc8, selenot, syt4, mia2, snap23, hnf1b, rab11b, lin7c, fam3b, sycn.3, tnfaip2, LOC100486361, copg1, sycn, rims2, sv2a, stx3, snca, exoc5, rab3b,
exoc7, mia3, sytl1, rims1, tvp23b, exoc4, rab27a, LOC105948196, syt13, rab12, snap29, exoc3l4, rab11b.2, stx4, rab11a, cplx1, syt11, mafa, lin7b, stx1a, unc13b, tvp23a, syt8, syt2, exoc3l1,
rab27b, LOC100127766, vip, sytl4, syt5, znf385b, tmem167a, XB5845204, mon1a, unc13a, syt1, sytl5, LOC100491227, doc2a, stx1b, tango2, rab37, LOC100496796, rab11fip2, rab23, cadps2, syn1, rab10, rims4, exoc1,
otof, syt7, rims3, hnf1a, cadps, rab8b, rph3a
